Organism: Homo sapiens
Source: Harmonizome dataset PFOCR Pathway Figure Associations 2024
Set type: pathway
Association: protein-pathway associations extracted from figures in published literature
Measurement: association by literature curation

Genes (16):
BAD, BLNK, BTK, CD19, FOXO1, GSK3B, MALT1, PDK1, PI3, PLCG2, PTEN, RELB, STS, SYK, TRAF2, TRAF3

Gene list: PMC3202302__F4
Signaling by the TNFR superfamily in B-cell biology and disease (Pathway Figure Optical Character Recognition, )
Study: PMC3202302
Link: https://pfocr.wikipathways.org/figures/PMC3202302__F4.html
